Organism: Homo sapiens
Source: DisGeNET, all sources
Class: Disease or Syndrome

Score 0.3 or more (1):
- NLRP1 (NLR family pyrin domain containing 1)

Score 0.1 to 0.3 (4):
CAT, IL10, TNF, TYR

Score below 0.1, mostly text-mined (297):
ACE, IL17A, NFE2L2, GABPA, IFNG, TYRP1, VDR, PTPN22, HT, DCT, IL1B, MLANA, GSTM1, HLA-A, IL2, MC1R, PMEL, FOXP3, DDR1, CTLA4, GSTT1, HLA-DRB1, ICAM1, IL6, MTHFR,
TAP1, TBP, TRBV20OR9-2, HPGDS, IL22, VAMAS6, AHR, APEX1, BRAF, CCR5, GSTP1, HLA-C, HLA-DQA1, HMGB1, HSPA4, LTA, MITF, MT-CO2, PDCD1, POMC, PSMB8, PSMB9, PTGS2, CD274, MYG1,
ABO, AQP3, CDH1, COMT, CSF2, DEFB1, EDN1, CXCR3, GSTM2, GZMB, HLA-B, HLA-DOA, HLA-DQB1, HLA-DRB4, HLA-G, HMOX1, TNC, IFNA1, IFNA13, IL1RN, IL4, CXCL10, JAK1, KIT, MBL2,
NFE2, NOS2, VIT, S100B, CCL5, SOAT1, SOD1, SOD2, SOX10, TP53, IL24, DKK1, PRDX5, IL20, CXCL16, SMOC2, TXNDC5, HAVCR2, TSLP, LRR1, SLCO6A1, NUDT10, AIS1, GSTK1, RTL1,
MIR196A2, MIR211, ABR, ACHE, PARP1, ADRB2, ALB, ALOX12, ALOX15, AIRE, KLK3, FAS, FASLG, ASIP, BCHE, BCL2, CXCR5, C4BPA, CALR, CANX, CBR1, CD4, CD40, CD69, CDX2,
CCR6, CP, CRH, CRHR1, CRK, MAPK14, CTNNB1, DDX6, DECR1, ATN1, ELN, ERCC1, ESR1, FGF2, FGFR2, FOXO3, FLNB, G6PD, GATA3, GCH1, GLI1, MCHR1, GPX1, NRG1, HLA-DPB1,
HLA-DQA2, HLA-DRB3, HLA-E, HLA-F, HSPA1A, HSPA1B, IDDM8, IFNAR1, IFNB1, IGF1, IL1A, IL2RB, CXCL8, IL15, IDO1, ITGAE, KLRC1, LMNA, SH2D1A, MAOB, MBD1, MDM2, KITLG, CIITA, MIF,
TRPM1, MPO, MSRA, MTRR, NAIP, NPY, CCN3, OPRM1, SLC67A1, PAH, PDGFRB, PGD, PIK3CA, PIK3CB, PIK3CD, PIK3CG, PPARD, PPARG, PPBP, MAPK1, MAP2K7, PRL, PRNP, PRSS1, PSMB10,
QDPR, RANBP2, ROS1, RPS6KB1, S100A1, SAFB, CCL20, CXCL11, CXCL12, SLC18A2, SOD3, SP1, PRDX2, TGFB1, TGFBR2, TH, TLR2, TLR3, TLR4, TRAF2, TRP-AGG2-5, TRPC1, TRPM2, SUMO1, NR1H2,
VEGFA, XBP1, XRCC1, AIMP2, USO1, RNASET2, PDLIM7, GRAP2, GDF15, PRDX6, ABCB6, NR1H3, NXF1, AHSA1, SH2B2, CXCR6, TSBP1, MMRN1, MYCBP2, RPGRIP1L, SIRT3, SEC14L2, QPCT, RNF19A, POLDIP2,
FOXD3, IL17B, C1GALT1C1, IL19, STRN3, RMDN1, LINC00328, ISYNA1, IL23A, CDK5RAP1, MBD3, IL20RA, IL20RB, NLE1, RMDN3, SYBU, CCDC88A, IL26, BTNL2, ZMIZ1, NLN, KIDINS220, ZNF410, CARD14, FBXO11,
OPN4, IL17F, NLRP3, IL22RA2, CALR3, RBM45, RMDN2, IFNLR1, LGI3, PYDC1, IFNL3, PGP, IFNE, LINC01193, SLC16A12, MIR155, MIR25, MIR577, MIR766, MIR3940, LINC02210-CRHR1, MTCO2P12

Disease: VITILIGO-ASSOCIATED MULTIPLE AUTOIMMUNE DISEASE SUSCEPTIBILITY 1 (finding)
UMLS: C1847835
